Gene list: mTOR, dataset: f07b5d70a515dad52dad8c80e21608ae
Species: Homo sapiens
Database: Enrichr library Enrichr Users Contributed Lists 2020
Set type: gene lists contributed by users
Resource: https://maayanlab.cloud/Enrichr

Genes (218):
ABCC3, ABCD3, ACTN1, ACTN4, ACTR2, ACTR3, AEBP1, AGA, AHSG, AK1, ANXA1, ANXA3, ANXA8, ANXA8L1, API5, APOA4, APOB, APOE, ARG1, ARHGEF2, ARPC1B, ARPC3, ARPC5, ARSA, AS3MT,
ASAH1, ASPH, ATOX1, ATP1B1, ATP2A3, AZGP1, BASP1, BGN, C1QA, CA2, CALU, CAP1, CDA, CDH11, CELF2, CFH, CFL1, CFP, CLU, CNDP2, CNN2, COL12A1, CORO1A, CORO1B, CORO1C,
CP, CRIP1, CRTAP, CSK, CSNK1A1, CSRP2, CSTB, CTSB, CTSC, CTSD, CTSE, CTSH, CTSS, CTSZ, DNM2, DPYSL3, DYSF, EFHD2, EMD, EMILIN1, EPHB2, FBN2, FHL2, FKBP10, FKBP7,
FLNA, FMNL2, FN1, FSCN1, GALNS, GAS6, GIT2, GLB1, GLG1, GLRX, GNAQ, GNG12, GNS, GOLM1, GPC1, GPX1, GPX2, GSTO1, GUSB, H6PD, HEBP1, HEXA, HK1, HNRNPA1, HNRNPA1L2,
HNRNPA1L3, HNRNPD, HNRNPH2, HNRNPK, HSD11B1, IFI35, IGFBP7, IKBIP, IKBKB, IRAK4, ITGA2, ITGB1, ITGB5, KNG1, LAMA3, LGALS1, LGALS3BP, LGMN, LMCD1, LRRC8A, LTBP4, MAN2B1, MAN2B2, MFAP5, MFF,
MISP, MMP2, MPEG1, MTPN, MYH9, MYL1, MYL6, MYL9, MYO1D, MYO7A, NAAA, NEK7, NONO, NPC2, NUTF2, OLFML3, ORM1, ORM2, PALD1, PFN2, PGD, PLCG2, PLOD3, PLS3, POF1B,
POSTN, PPIG, PPP1CC, PPP2R5E, PRDX5, PRELP, PRG2, PRMT1, PRPF19, PSAP, PTGES3, PTK7, PTPRC, QKI, RAC2, RALY, RBP1, RIPK3, RNF213, RTN4, S100A10, S100A11, S100A6, S100A8, SCAMP2,
SCARB2, SEC13, SF3B5, SGTA, SH3D19, SLC12A7, SLC12A9, SLC25A20, SNRPB, SNRPB2, SNRPF, SON, SPARC, SPP1, SRSF9, SVIL, SYNPO, TAGLN2, TBCC, TBXAS1, TFF2, THY1, THYN1, TMED1, TMEM14B,
TMEM14C, TMEM14DP, TMEM14EP, TMSB10, TMSB4X, TPM1, TPM3, TPM4, TSPAN8, TTR, TUBA8, TWF2, UBA2, UBE2I, UGDH, VIL1, VILL, VRK1
